voltage-gated calcium channel activity involved in regulation of cytosolic calcium levels
Gallus gallus, Gene Ontology annotations

Regulation of cytosolic calcium ion concentrations via the directed movement of calcium ions across the plasma-membrane into the cytosol via the action of a voltage-gated calcium ion channel.

Identifier: GO:0099511
Parent terms: is a voltage-gated calcium channel activity
Child terms with annotated genes: voltage-gated calcium channel activity involved in regulation of presynaptic cytosolic calcium levels (3)
Aspect: molecular function
Evidence codes: IDA direct assay; TAS traceable author statement

Genes annotated directly (1):
- ANXA2 (annexin A2): enables, IDA PMID:10956650; TAS PMID:10956650

Further genes annotated to more specific terms (3):
CACNB2 CACNB4 CACNA1D
